microRNA set: positive regulation of acute inflammatory response to antigenic stimulus (GO:0002866)
Species: Mus musculus
Database: miEAA, GO Annotations indirect mature

microRNAs (13):
mmu-miR-466i-3p, mmu-miR-669f-3p, mmu-miR-466o-3p, mmu-let-7b-5p, mmu-miR-467f, mmu-miR-301b-3p, mmu-miR-329-3p, mmu-miR-3572-3p, mmu-miR-466f-3p, mmu-miR-466m-3p, mmu-miR-7b-5p, mmu-miR-362-3p, mmu-miR-19b-3p
